Organism: Homo sapiens
Source: ChEA3, GTEx co-expression library
Content: the 300 genes whose expression follows the factor's most closely across GTEx samples

Co-expressed genes (300):
ELAC1, DOLK, FAF2, CHAMP1, ALG11, YIPF5, SLC35B2, UTP23, LNCTAM34A, GOLGA5, MGAT2, UMPS, VIRMA, SEC23IP, WASHC5, TRMT5, SMG8, C6orf120, ASCC3, BRIX1, NANP, CDK4, QNG1, KTI12, DCAF13,
UTP25, ALG1, LINC01465, TMEM209, HEATR1, POFUT1, PSMD5, MED1, BCL2L2-PABPN1, GTF2H1, TAF2, KCNK2, LCMT2, RIOK2, TRAM2, METTL13, ZNF813, PARS2, HTR7P1, MINPP1, KLHL9, TRAM1, EIF2AK4, ULBP3, ZNF268,
ZSCAN20, FBXO22, UTP20, SNRPE, RPL7L1, GART, DARS2, GTF2H3, COPB1, TMX1, PWP1, RCN1, CCDC122, WDR3, INTS14, PMM2, MME, ZNF225, SRP72, LDAH, FCF1, PRRC1, RAD50, RARS1, EPRS1,
IGF2BP3, RARS2, LYRM4-AS1, NUP37, PRMT6, ALG10B, MBTPS2, ETAA1, PES1, PCDHGB4, NIP7, RHBDD1, SAAL1, STEAP1, LINC01117, GNPNAT1, ZNF845, TLCD2, GTF3C3, DNAJC14, IGF2BP2, TWIST2, ZNF670-ZNF695, COPB2, TMA16,
POLH, TAF1B, GPX8, DIRC1, TNPO1, LLPH, GANAB, HFE, ALG10, SHQ1, SLC30A5, STT3A, SEC14L1P1, ARCN1, FBXO4, TARS1, SLC30A6, COL6A3, YY2, WARS2, FAM86C1P, ZNF765, IARS1, ALG14, PCDHGA11,
WRN, PCDH18, ZZZ3, AQR, ABCE1, ZNF311, MOCS3, TMCO1, NIFK, MTDH, CCBE1, TAF1A-AS1, LINC01204, LINC01111, SNAI2, CTR9, PGBD4, ZNF287, YARS2, LINC02015, SLC35F5, VGLL3, PRKDC, LINC00449, UTP3,
ERCC8, RSPRY1, FAP, TXNRD1, APEX1, RBM43, CENPBD1P, SLC35B3, SLX4IP, ZNF699, JAGN1, MAN2A1, YTHDF2, OSTC, FKTN, PTRH2, QTRT2, POP1, ATR, POLR1F, LINC02454, GARS1, CCDC51, MAGOHB, HOXC8,
GORAB, TRIAP1, ZNF215, CYP51A1, DHX33, TWIST1, EIF2S2, OPN3, TTC27, PAPPA, FUCA2, GEMIN6, DBR1, RFT1, CD109, ZNF221, MIR199A2, METTL18, HPS6, SLC24A1, NECTIN3, AZI2, GUSBP5, PIGF, RPP40,
GTPBP4, IFT70B, EDA2R, ZNF805, CNIH1, KNOP1, YME1L1, FASTKD3, SURF4, PALB2, MRPL3, MRPL42, KDELR3, LRRC42, LINC00619, RECQL, FBXW8, NOL10, THG1L, TAF1A, DKK1, UTP14A, FAM86EP, LINC00941, IARS2,
CHEK1, DCBLD2, BLOC1S4, C5orf15, BCDIN3D, SMIM15, GAS6-DT, MTERF1, HOXC6, RMND1, XPOT, ZNF45, ZNF597, GLB1, SLC1A5, SNAPC1, CCDC71, RXYLT1, RRAS2, CSTF1, PPP1R8, ELMOD2, POGLUT2, AASDH, RPS17,
SP2-AS1, GPHRB, EMC1, GOPC, POMK, TBC1D8B, DDX18, TM9SF1, ZNF625, EIF3I, FAM120A, ZNF501, LINC01960, KTN1-AS1, GCC2-AS1, MOCOS, ORC5, CALU, RALY-AS1, FAAP24, ZNF717, EXT2, AP3M1, ZNF84, WDR36,
CTHRC1, HMGXB4, USP8, CYP7B1, TMEM184C, ZNF624, UTP15, ALDH1L2, C15orf40, ACBD3, ZNF28, ADAM9, DPH5, TRMT10A, ANXA5, STEAP1B, CYP20A1, KCTD18, OR7E12P, XPC, LOXL2, NUCLEOLIN, RNF26, GLMP, HAUS1

Transcription factor: TIGD6 (tigger transposable element derived 6)
